Organism: Homo sapiens
Source: Alliance of Genome Resources disease annotations
Evidence codes: IAGP association of genotype and phenotype; IDA direct assay; IEA electronic annotation; IEP expression pattern; IMP mutant phenotype

Associated genes (182):
- MMP12: implicated, IAGP PMID:10807873
- PPARA: implicated, IAGP PMID:16043164
- GSTM1: implicated, IAGP PMID:19102712; IAGP PMID:16620396
- OGG1: implicated, IAGP PMID:23368530
- MIR133A1: marker, IEP PMID:25728840
- CLU (clusterin): marker, IEP PMID:20711835
- APOC3: implicated, IAGP PMID:15059615; IAGP PMID:14709372
- TP53: implicated, IAGP PMID:29482350
- LPA: marker, IEP PMID:22056596
- MIR30A: marker, IEP PMID:25728840
- ARHGAP31: implicated, IAGP PMID:19706030
- MIR423: marker, IEP PMID:32404537 | implicated, IAGP PMID:30289085
- OLR1 (oxidized low density lipoprotein receptor 1): implicated, IAGP PMID:15562935; IAGP PMID:12810610
- CCR5: marker via orthology, IEA based on Ccr5 (Rno)
- IL6: marker, IEP PMID:19368923
- ADIPOQ: implicated, IAGP PMID:27218147 | marker, IEP PMID:17878891
- MIR146A: implicated, IAGP PMID:26909569 | marker, IEP PMID:31866771
- PHACTR1: implicated, IAGP PMID:30777881; IAGP PMID:27517945; IAGP PMID:27066539; 3 more
- MIR30E: marker, IEP PMID:30816508
- NGFR: marker, IEP PMID:11935372
- MIR499A: implicated, IAGP PMID:32092393
- CPE: implicated, IAGP PMID:18080843
- HSD11B1: marker, IEP PMID:23009206
- GPX1: implicated, IAGP PMID:12655278 | marker, IEP PMID:16338763
- LPL: implicated, IAGP PMID:8641022
- APOB: implicated, IAGP PMID:9585673; IAGP PMID:28167353
- F7: marker, IEP PMID:10599031; IEP PMID:8522401 | implicated, IAGP PMID:11334615
- ECE1: marker, IEP PMID:8994440 | implicated, IDA PMID:10973835
- PECAM1: implicated, IAGP PMID:12732396; IAGP PMID:11795274
- TNNI3: marker, IEP PMID:12221049
- MIR21: marker, IEP PMID:31866771; IEP PMID:25728840
- APH1B: implicated, IAGP PMID:18987747
- SOD3 (superoxide dismutase 3): implicated, IDA PMID:10811593
- TNFRSF11B: marker, IEP PMID:15926884
- ACP1: implicated, IAGP PMID:19246900
- AHSG: implicated, IAGP PMID:17062776
- VIM: marker, IEP PMID:21938407
- PNPLA3 (patatin like domain 3, 1-acylglycerol-3-phosphate O-acyltransferase): implicated, IAGP PMID:31377187
- PTPN22: implicated, IAGP PMID:21846984
- ERCC5: marker, IEP PMID:35934844
- GJA4: implicated, IAGP PMID:16677656; IAGP PMID:15059615
- AGXT2: implicated, IAGP PMID:30284143
- MMP9: implicated, IAGP PMID:15191941 | marker via orthology, IEA based on Mmp9 (Rno)
- BTNL2 (butyrophilin like 2): implicated, IAGP PMID:19882345
- F3: marker via orthology, IEA based on F3 (Rno)
- SOD1: marker, IEP PMID:16338763
- LIPG (lipase G, endothelial type): implicated, IDA PMID:16354105
- CD40LG: marker via orthology, IEA based on Cd40lg (Rno) | marker, IEP PMID:16494885; IEP PMID:17635572 | implicated, IAGP PMID:22645426
- NR1H3: marker, IEP PMID:28871240
- IRS1: implicated, IAGP PMID:10591678
- ESR1: implicated, IAGP PMID:16159931
- MYLK: implicated, IAGP PMID:19706030
- SERPINA1: marker, IEP PMID:7832094
- RBP4: marker, IEP PMID:25437889; IEP PMID:21645024; IEP PMID:18854400; 1 more | implicated, IAGP PMID:25479076
- CCL2: marker via orthology, IEA based on Ccl2 (Rno) | marker, IEP PMID:9537339
- IL10 (interleukin 10): marker, IEP PMID:16460885 | implicated, IAGP PMID:29525679
- F2: implicated, IDA PMID:14961168
- MIR223 (microRNA 223): marker, IEP PMID:25350775
- ESR2: implicated, IAGP PMID:16099331
- IL1B: marker, IEP PMID:22780915
- TLR4: implicated, IAGP PMID:15632890
- ACE (angiotensin I converting enzyme): implicated, IAGP PMID:12975417
- SREBF1: marker, IEP PMID:28367087; IEP PMID:31610782 | implicated, IAGP PMID:12752570
- ABCC6: implicated, IAGP PMID:12176944
- APOE: implicated via orthology, IEA based on Apoe (Rno) | implicated, IAGP PMID:15059615; IAGP PMID:12860263; IAGP PMID:14563588
- CRP: marker, IEP PMID:19615354
- FABP2: implicated, IAGP PMID:15059615
- SREBF2: marker, IEP PMID:28367087
- NPPA: implicated, IAGP PMID:12514664; IAGP PMID:22170009
- MIR214 (microRNA 214): marker, IEP PMID:25728840
- HMOX1: implicated, IAGP PMID:12377749; IAGP PMID:12136229
- GPX3: marker, IEP PMID:21679057
- LEPR: implicated, IAGP PMID:27257426
- MIR145: marker, IEP PMID:25938589
- BCHE: implicated, IAGP PMID:17852836
- TCF21: implicated, IAGP PMID:26909569
- MIR126: marker, IEP PMID:25728840; IEP PMID:27497911
- PON1: marker, IEP PMID:15785307 | implicated, IAGP PMID:10729395; IAGP PMID:11917194
- HP: marker, IEP PMID:884791
- PTH: marker, IEP PMID:23460043
- HGF (hepatocyte growth factor): marker, IEP PMID:11669408
- SERPINF2 (serpin family F member 2): marker, IEP PMID:9184412
- CUBN: implicated, IAGP PMID:33004870
- FTO: implicated, IAGP PMID:24622111; IAGP PMID:28167353
- APOA2: marker, IEP PMID:17923573
- GSTT1 (glutathione S-transferase theta 1): implicated, IAGP PMID:16620396; IAGP PMID:19102712
- MIR320A: marker, IEP PMID:25728840
- CST3: marker, IEP PMID:17983622
- NOS3: implicated, IAGP PMID:8564837; IAGP PMID:16284093; IAGP PMID:19761682
- FCGR3A: implicated, IAGP PMID:15910853
- CYP2R1: implicated, IAGP PMID:25003556
- MIR196A2: implicated, IAGP PMID:32092393
- LUM: implicated, IDA PMID:11890723
- SPP1: marker, IEP PMID:21034455
- AMPD1 (adenosine monophosphate deaminase 1): implicated, IAGP PMID:11028479; IAGP PMID:24508110
- NOD2: implicated, IAGP PMID:21565239
- MIR208A: marker, IEP PMID:25728840
- MMP1: implicated, IAGP PMID:17893005; IDA PMID:15619398
- MMP3: implicated, IAGP PMID:17893005; IAGP PMID:16100452
- ALOX5AP: implicated, IAGP PMID:19596330
- VTN: marker, IEP PMID:15678274
- HNF1A: implicated, IAGP PMID:25202455; IAGP PMID:28035729; IAGP PMID:33004870
- KL: implicated, IAGP PMID:16979405; IAGP PMID:16579981
- XRCC3: implicated, IAGP PMID:23368530
- AGTR1: implicated, IAGP PMID:12975417
- MLXIPL (MLX interacting protein like): implicated, IAGP PMID:19571538; IAGP PMID:21726544; IAGP PMID:25179879
- XRCC1: implicated, IAGP PMID:24315498
- CCR1: marker, IEP PMID:12742282
- APOM: implicated, IAGP PMID:17674965
- THBD: marker, IEP PMID:17012137
- C1orf167: implicated, IAGP PMID:31175347
- TNFRSF1A: marker, IEP PMID:19845893
- GSR: marker, IEP PMID:16338763
- SELE: implicated, IAGP PMID:17578587
- CLCN6: implicated, IAGP PMID:26740945
- HNRNPK: implicated, IDA PMID:21489814
- ADRB3 (adrenoceptor beta 3): implicated, IAGP PMID:9126344
- CCL26: marker, IEP PMID:16620281
- CHI3L1: marker, IEP PMID:17627189
- LOX: implicated via orthology, IEA based on Lox (Rno)
- MIR195: marker, IEP PMID:25728840
- AGER: implicated, IAGP PMID:20668462 | marker, IEP PMID:22337222
- SLC2A4: marker, IEP PMID:21645024
- KALRN: implicated, IAGP PMID:25316661; IAGP PMID:19706030; IAGP PMID:27218147; 1 more
- PARL: implicated, IAGP PMID:18758826
- EPHX2: implicated, IAGP PMID:14732757
- TTN: marker, IEP PMID:12221049
- LRP8: implicated, IAGP PMID:17847002
- MIR155: marker, IEP PMID:31866771
- APOA5: implicated, IAGP PMID:15177130
- DDAH1: implicated, IAGP PMID:30284143
- IL33R: implicated, IAGP PMID:20602249
- TEK: marker, IEP PMID:12814387
- SERPINE1: implicated, IAGP PMID:9484978
- CDH5: marker, IEP PMID:14695457
- PLA2G7: implicated, IAGP PMID:15115767 | marker, IEP PMID:17070179
- CYBA: implicated, IAGP PMID:14709372
- EDN1: marker, IEP PMID:7968078 | implicated via orthology, IEA based on Edn1 (Rno) | implicated, IAGP PMID:18923236
- WRN: implicated, IAGP PMID:11186893
- NR3C1: implicated, IAGP PMID:12623935
- PPARG: marker, IEP PMID:21709632
- IL15: marker, IEP PMID:16109314
- APOA1: marker, IEP PMID:2128269
- PON2: implicated, IAGP PMID:12454802
- ACAT2: implicated, IAGP PMID:16195894
- GCK: implicated, IAGP PMID:15173029
- CCR2: implicated, IAGP PMID:12426226
- MIR1-2 (microRNA 1-2): marker, IEP PMID:25728840
- PTPN1: implicated, IAGP PMID:21676396
- ABCA1: implicated, IAGP PMID:11086027
- HMGCR: implicated, IMP PMID:12742282
- PTPRD: implicated, IAGP PMID:22216278
- PAPPA: marker, IEP PMID:16055491
- NOS2 (nitric oxide synthase 2): implicated, IAGP PMID:14636285 | marker, IEP PMID:14764920
- FGF2: marker, IEP PMID:14585103
- LIPC: implicated, IAGP PMID:33004870; IAGP PMID:15099346; IAGP PMID:11916946
- KCNJ8: implicated via orthology, IEA based on Kcnj8 (Mmu)
- FCGR2A: implicated, IAGP PMID:20973705
- VDR: implicated, IAGP PMID:9761785
- ERCC2: implicated, IAGP PMID:27566080
- DAB2IP: implicated, IAGP PMID:30595311
- RORA (RAR related orphan receptor A): marker, IEP PMID:35934844
- BRINP3 (BMP/retinoic acid inducible neural specific 3): implicated, IAGP PMID:27461004
- MTHFR: implicated, IAGP PMID:12387655; IAGP PMID:24315498
- FGB: implicated, IAGP PMID:8565160
- ENG: marker, IEP PMID:21667051
- VEGFA: marker, IEP PMID:15754021
- PDGFD: implicated, IDA PMID:19213942
- GP6: marker, IEP PMID:18585516
- HES6: marker, IEP PMID:35934844
- NAMPT: marker, IEP PMID:17283255
- PF4V1: marker, IEP PMID:26283469
- SOAT2: implicated, IAGP PMID:16195894
- TLL1: implicated, IAGP PMID:21911782
- LTA (lymphotoxin alpha): implicated, IAGP PMID:15973460
- KIF6: implicated, IAGP PMID:25629058; IAGP PMID:18222354; IAGP PMID:26443250
- HSPD1: implicated, IDA PMID:11222468
- CBS: implicated, IAGP PMID:12855221
- MAP3K7: marker, IEP PMID:32495070
- TNF: implicated, IAGP PMID:15059615
- NNMT: marker, IEP PMID:28174167
- NGF: marker, IEP PMID:11935372

Shown not to apply (15):
- LRP8 : not implicated, IAGP PMID:18592168
- KIF6 : not implicated, IAGP PMID:19371834; IAGP PMID:21458191; IAGP PMID:26997531
- ITGA2 (integrin subunit alpha 2)
- MTHFR : not implicated, IAGP PMID:15648053
- APOA5 : not implicated, IAGP PMID:15306190
- LDLR (low density lipoprotein receptor): not implicated, IAGP PMID:16459141
- NOS2 : not implicated, IAGP PMID:15843225
- IL10 : not implicated, IAGP PMID:29525679
- PECAM1 : not implicated, IAGP PMID:10780329
- APOB : not implicated, IAGP PMID:1732399
- CD14 (CD14 molecule)
- HMOX1 : not implicated, IAGP PMID:14691581
- HFE (homeostatic iron regulator)
- LIPC : not implicated, IAGP PMID:12689525
- ADRB3 : not implicated, IAGP PMID:11229427

Further genes annotated to more specific terms (295):
ABCB1, ACE2, ADAMTS1, ADD1, ADRA2B, ADRB1, ADRB2, AGT, AIMP1, AK1, AKT1, ALDH2, ANG, ANGPT1, ANGPT2, ANXA5, APEX1, APLN, APOA4, APOH, ARHGAP17, ATG7, ATP5F1D, ATP5MC2, AVPR1A,
BAX, BCL2L1, BDKRB1, BDKRB2, BDNF, BECN1, BIRC5, BNIP3, C1QTNF6, C3, C7, C8A, C8B, CACNG4, CACYBP, CAMK2D, CARD16, CASP1, CASP3, CASP7, CASR, CAT, CAV3, CCL5, CCN1,
CCN2, CCNA2, CCR3, CD14, CD36, CD59, CDH13, CDKN1B, CFL1, CIITA, COL1A1, COL3A1, COL4A1, COL6A2, COL6A3, CS, CSF2, CSF3, CSNK2A1, CSNK2A3, CSNK2B, CTLA4, CTSB, CXCL10, CXCL12,
CXCR3, CYBB, CYP11B1, CYP1B1, CYP2J2, DAB2, DAG1, DCN, DRAM1, DSC2, DVL1, DVL1P1, DYRK1A, EDN2, EDNRA, EDNRB, EGLN1, EGLN3, EPAS1, EPHB1, EPO, EPOR, ERBB2, ERBB4, F12,
F13A1, F5, FABP3, FGA, FGD5-AS1, FGF1, FGG, FIS1, FLT1, FN1, FOS, FZD2, G6PD, GATA4, GATA5, GCH1, GCLC, GCLM, GH1, GHRH, GJA1, GJA5, GP1BA, GPT, GSK3B,
GSN, H19, HADH, HAMP, HFE, HIF1A, HMGB1, HSD11B2, ICAM1, IFNG, IFNGR2, IGF1, IGF1R, IKBKG, IL17A, IL18, IL18BP, IL33, IL4, IL4R, IL6R, INHBA, ISL1, ITGA2, ITGA3,
ITGAM, ITGAV, ITGB1, ITGB2, ITGB3, ITIH4, JAK2, KCNJ2, KCNK2, KCNN4, KDM6A, KDR, KLK1, LAMP2, LCAT, LGALS2, LMCD1, LRP1, LRP6, LRPAP1, MAP1LC3A, MAP3K5, MAPK1, MAPK8, MBL2,
MDH2, MDK, MEF2A, MEF2C, MEOX2, MESP1, MFN2, MGP, MIAT, MIF, MIR143, MIR17, MMP13, MMP14, MMP2, MMP7, MT-CO2, MT-ND2, MTOR, MX1, MYC, MYH6, MYH7, NCAM1, NDUFB5,
NFE2L2, NFKBIA, NLK, NLRP3, NPPB, NPR1, NPY5R, NRG1, OAZ1, OPA1, OPRD1, OPRK1, PCSK2, PDE5A, PEBP1, PF4, PGF, PLAT, PLAU, PLAUR, PLCB1, PLCB3, PLCG1, PLN, POSTN,
PPARGC1A, PPBP, PRKD1, PROC, PSMA6, PTEN, PTGIS, PTGS2, PTN, RAD50, RANBP1, REG1A, REG1B, REN, RETN, RHOA, RIT2, RPS6KB1, RYR1, S100B, SDC1, SDC4, SDHB, SELP, SERPINC1,
SERPING1, SFRP2, SHH, SIRT1, SIRT3, SLC27A1, SLC27A6, SLPI, SMAD2, SMAD4, SOCS1, SOD2, SPARC, SQSTM1, SRSF1, TBX1, TBX3, TBX5, TFPI, TGFB1, TGFB2, TGFBR1, TGFBR2, THBS1, TNC,
TNFRSF14, TNFRSF1B, TNFSF11, TNFSF4, TNNT2, TREM1, TRPV1, TXN, TXNRD1, UBD, UCP3, UTS2, UTS2R, VCAN, VDAC2, VEGFB, VWF, YBX1, ZEB1, ZEB2

Disease: coronary artery disease
An artery disease that is characterized by plaque building up along the inner walls of the arteries of the heart resulting in a narrowing of the arteries and a reduced blood supply to the cardiac muscles.
Identifier: DOID:3393
Synonyms: coronary arteriosclerosis; Coronary Artery Diseases; CORONARY ARTERY DISORDER; Coronary Atherosclerosis; Ischemic Heart Disease; myocardial ischemia
Parent terms: is a artery disease; is a arteriosclerosis; is a Coronary Disease
Child terms with annotated genes: coronary artery vasospasm (1); coronary thrombosis (1); coronary stenosis (28); myocardial infarction (372); intermediate coronary syndrome (22)
